Desloratadine H1-Antihistamine Action
Homo sapiens, SMPDB, Enrichment Map gene sets

Identifier: SMP0060201

Genes (8):
- GNAQ (G protein subunit alpha q)
- GNB1 (G protein subunit beta 1)
- GNG2 (G protein subunit gamma 2)
- HRH1 (histamine receptor H1)
- ITPR1 (inositol 1,4,5-trisphosphate receptor type 1)
- NFKB1 (nuclear factor kappa B subunit 1)
- PLCB1 (phospholipase C beta 1)
- PRKCB (protein kinase C beta)
